# lung adenocarcinoma

Organism: Saccharomyces cerevisiae S288C
Source: Alliance of Genome Resources disease annotations
Evidence codes: IEA electronic annotation

A lung non-small cell carcinoma that derives from epithelial cells of glandular origin.

Associated genes (36):
- AMD1 (AMP deaminase): marker via orthology, IEA based on AMPD1 (Hsa)
- APC2 (anaphase promoting complex subunit 2): marker via orthology, IEA based on ANAPC2 (Hsa)
- CAK1 (cyclin-dependent protein kinase-activating kinase CAK1): marker via orthology, IEA based on CDK4 (Hsa), CDK6 (Hsa)
- CDC73 (Cdc73p): marker via orthology, IEA based on CDC73 (Hsa)
- CRM1 (exportin CRM1): marker via orthology, IEA based on XPO1 (Hsa)
- ECO1 (Eco1p): implicated via orthology, IEA based on ESCO2 (Hsa)
- EFT1 (elongation factor 2): marker via orthology, IEA based on EEF2 (Hsa)
- EFT2 (elongation factor 2): marker via orthology, IEA based on EEF2 (Hsa)
- ERV46 (retrograde cargo receptor ERV46): marker via orthology, IEA based on ERGIC3 (Hsa)
- EST2 (telomerase reverse transcriptase): implicated via orthology, IEA based on TERT (Hsa)
- FKH1 (forkhead family transcription factor FKH1): marker via orthology, IEA based on FOXA1 (Hsa)
- GCY1 (glycerol 2-dehydrogenase (NADP(+)) GCY1): marker via orthology, IEA based on AKR1A1 (Hsa)
- IDP1 (isocitrate dehydrogenase (NADP(+)) IDP1): marker via orthology, IEA based on IDH1 (Hsa)
- IDP2 (isocitrate dehydrogenase (NADP(+)) IDP2): marker via orthology, IEA based on IDH2 (Hsa); IEA based on IDH1 (Hsa)
- IDP3 (isocitrate dehydrogenase (NADP(+)) IDP3): marker via orthology, IEA based on IDH1 (Hsa); IEA based on IDH2 (Hsa)
- MSH2 (mismatch repair ATPase MSH2): implicated via orthology, IEA based on MSH2 (Hsa)
- MUP1 (Mup1p): marker via orthology, IEA based on SLC7A5 (Hsa)
- NMA111 (Nma111p): implicated via orthology, IEA based on HTRA1 (Hsa)
- NPL3 (mRNA-binding protein NPL3): marker via orthology, IEA based on SRSF1 (Hsa)
- NUF2 (kinetochore-associated Ndc80 complex subunit NUF2): marker via orthology, IEA based on NUF2 (Hsa)
- PBS2 (mitogen-activated protein kinase kinase PBS2): marker via orthology, IEA based on MAP2K1 (Hsa) | implicated via orthology, IEA based on MAP2K7 (Hsa)
- PLC1 (phosphatidylinositol phospholipase C): marker via orthology, IEA based on PLCG1 (Hsa)
- PTP1 (tyrosine protein phosphatase PTP1): implicated via orthology, IEA based on PTPRJ (Hsa)
- PTP3 (tyrosine protein phosphatase PTP3): implicated via orthology, IEA based on PTPRJ (Hsa)
- RAD26 (DNA-dependent ATPase RAD26): marker via orthology, IEA based on ERCC6 (Hsa)
- RAD4 (Rad4p): marker via orthology, IEA based on XPC (Hsa)
- RLI1 (Fe-S cluster-binding ribosome biosynthesis protein): marker via orthology, IEA based on ABCE1 (Hsa)
- SDP1 (mitogen-activated protein kinase tyrosine protein phosphatase SDP1): marker via orthology, IEA based on DUSP26 (Hsa)
- SET2 (histone methyltransferase SET2): implicated via orthology, IEA based on SETD2 (Hsa)
- SMB1 (mRNA splicing protein SMB1): marker via orthology, IEA based on SNRPB (Hsa)
- SME1 (mRNA splicing protein SME1): marker via orthology, IEA based on SNRPE (Hsa)
- STE7 (mitogen-activated protein kinase kinase STE7): marker via orthology, IEA based on MAP2K1 (Hsa)
- SWT21 (Swt21p): marker via orthology, IEA based on WRAP53 (Hsa)
- TOP2 (DNA topoisomerase 2): marker via orthology, IEA based on TOP2A (Hsa)
- YJL070C (metallo-dependent hydrolase superfamily protein): marker via orthology, IEA based on AMPD1 (Hsa)
- YPR1 (trifunctional aldehyde reductase/carbonyl reductase (NADPH)/glucose 1-dehydrogenase (NADP(+)) YPR1): marker via orthology, IEA based on AKR1A1 (Hsa)

Identifier: DOID:3910
Synonyms: adenocarcinoma of lung; bronchogenic lung adenocarcinoma; LUAD; nonsmall cell adenocarcinoma; non-small cell lung adenocarcinoma; PADC
Parent terms: is a adenocarcinoma; is a lung non-small cell carcinoma
